Organism: Nakaseomyces glabratus CBS 138
Source: Gene Ontology annotations
Aspect: biological process
Evidence codes: IEA electronic annotation

Genes annotated directly (1):
- CAGL0J08030g: acts upstream of or within, IEA

GO term: mitotic DNA replication leading strand elongation
Any leading strand elongation that is involved in mitotic cell cycle DNA replication.
Identifier: GO:1903460
Synonyms: leading strand elongation involved in DNA replication involved in S phase involved in mitotic cell cycle; leading strand elongation involved in DNA replication involved in S-phase involved in mitotic cell cycle; leading strand elongation involved in mitotic DNA replication; leading strand elongation involved in mitotic nuclear cell cycle DNA replication
Parent terms: is a leading strand elongation; is a DNA strand elongation involved in mitotic DNA replication
